Organism: Schizosaccharomyces pombe
Source: PomBase single-locus phenotype annotations

Genes whose perturbation gives this phenotype (1):
- clr4 (histone lysine H3-K9 methyltransferase (Suv39) Clr4): clr4delta (deletion, Chromatin immunoprecipitation experiment) PMID:41258116

Phenotype: FYPO:0010028
Identifier: FYPO:0010028
